Organism: Mus musculus
Source: miEAA, miRPathDB GO Biological process mature

microRNAs (1):
mmu-miR-1949

microRNA set: glomerulus development
